Organism: Homo sapiens
Source: miEAA, miRWalk GO mature

microRNAs (21):
- hsa-miR-103a-3p
- hsa-miR-1229-3p
- hsa-miR-128-3p
- hsa-miR-130b-3p
- hsa-miR-148b-3p
- hsa-miR-149-5p
- hsa-miR-155-5p
- hsa-miR-15b-5p
- hsa-miR-16-5p
- hsa-miR-186-5p
- hsa-miR-187-3p
- hsa-miR-18a-5p
- hsa-miR-21-5p
- hsa-miR-23b-3p
- hsa-miR-26a-5p
- hsa-miR-26b-5p
- hsa-miR-30c-5p
- hsa-miR-324-3p
- hsa-miR-34a-5p
- hsa-miR-484
- hsa-miR-99a-5p

microRNA set: GO0000930 gamma tubulin complex
